ANKEF1 (Homo sapiens): relations recorded in curated interaction databases

ANKEF1 interacts with CALCB (BioGRID) [PMID 33961781]; CASP6 (IntAct) [PMID 32814053]; CCK (IntAct) [PMID 32814053]; CDK5RAP2 (IntAct) [PMID 35709258]; CEP135 (IntAct) [PMID 35709258]; CEP152 (IntAct) [PMID 35709258]; CEP192 (IntAct) [PMID 35709258]; CLASRP (IntAct) [PMID 32814053]; COQ8A (IntAct) [PMID 32814053]; EPB41L1 (BioGRID) [PMID 33961781]; HIF1AN (IntAct/BioGRID) [PMID 26972000, 33961781]; JMJD6 (IntAct/BioGRID) [PMID 23455924]; KDM1A (IntAct/BioGRID) [PMID 23455924]; LAMP2 (IntAct) [PMID 32814053]; NRDC (BioGRID) [PMID 33961781]; NXN (BioGRID) [PMID 33961781]; P4HB (IntAct) [PMID 32814053]; PRKN (BioGRID) [PMID 35256949]; PRPF40A (IntAct) [PMID 32814053]; SH3GLB1 (IntAct) [PMID 32814053]; SSBP3 (IntAct/BioGRID) [PMID 20211142]; UFL1 (BioGRID) [PMID 32807901]; USP46 (BioGRID) [PMID 33961781]; UTP4 (BioGRID) [PMID 33961781]; VHL (BioGRID) [PMID 35205757].